Organism: Candidozyma auris
Source: Gene Ontology annotations
Aspect: cellular component
Evidence codes: IEA electronic annotation

Genes annotated directly: located in, IEA (13):
B9J08_000752 B9J08_001130 B9J08_001173 B9J08_001236 B9J08_002059 B9J08_002072 B9J08_002137 B9J08_002917 B9J08_003368 B9J08_003855 B9J08_004426 B9J08_004881 B9J08_005144

GO term: chromosome, subtelomeric region
A region of the chromosome, adjacent to the telomere (on the centromeric side) that contains repetitive DNA and sometimes genes. This region is usually heterochromatin.
Identifier: GO:0099115
Synonyms: subtelomere
Parent terms: is a chromosome, telomeric region
